Organism: Homo sapiens
Source: GTRD 20.06
Method: at least one ChIP-seq meta-cluster of the factor in the promoter, -1000 to +100 bp from the transcription start site

Bound genes (1709):
AADACP1, AATF, ABCA10, ABCA5, ABCC3, ABCF2, ABCG1, ABHD11, ABHD12, ABHD16A, ABHD4, ABLIM1, ABLIM2, ABT1, AC003685.1, AC004231.3, AC005280.1, AC005606.1, AC005920.1, AC006159.2, AC006483.2, AC007950.2, AC007953.1, AC008063.2, AC008080.3,
AC008250.2, AC008429.3, AC008676.1, AC008703.1, AC008875.1, AC009093.4, AC009166.1, AC009509.2, AC009961.1, AC010333.3, AC011445.2, AC011473.2, AC012065.1, AC013724.1, AC015802.5, AC015936.2, AC016831.1, AC017015.2, AC018521.3, AC020891.1, AC021594.2, AC022034.4, AC022509.4, AC022784.6, AC024267.6,
AC026785.3, AC044839.2, AC062015.1, AC068196.1, AC068295.1, AC068675.1, AC073283.2, AC073314.1, AC073530.1, AC074286.1, AC078828.1, AC078850.2, AC079070.1, AC079305.1, AC079384.1, AC080129.1, AC084782.1, AC084871.1, AC087239.1, AC087518.1, AC087521.3, AC087612.1, AC087623.3, AC087749.2, AC090948.2,
AC091979.2, AC092140.1, AC092944.1, AC093702.1, AC093843.1, AC095057.2, AC096920.1, AC099541.1, AC103843.1, AC103987.2, AC104532.2, AC104695.4, AC104777.1, AC106028.2, AC106028.4, AC111149.2, AC115102.1, AC116025.2, AC117383.1, AC118755.1, AC119800.1, AC121338.1, AC123595.2, AC124067.4, AC124276.1,
AC124861.1, AC131159.1, AC137590.2, AC137936.1, AC233992.3, AC245041.2, ACAP3, ACKR5, ACOT13, ACOT7, ACOX2, ACSS2, ACTN1, ADAM28, ADAM9, ADAP1, ADAR, ADCY7, ADD3, ADGRF4, ADGRG3, ADHFE1, ADIPOR2, ADPRS, ADRM1,
ADTRP, AF124730.1, AFDN, AGFG2, AGK, AGK-DT, AGPS, AGTPBP1, AHCYL1, AIG1, AJ009632.2, AJUBA, AKAP6, AKNA, AKR1C2, AKR1C3, AKR1C4, AL023881.1, AL031665.2, AL031985.3, AL033384.1, AL078645.1, AL110292.1, AL118558.3, AL121583.1,
AL121790.2, AL121970.1, AL133410.1, AL137060.3, AL139246.4, AL158147.1, AL160290.1, AL161640.1, AL161937.1, AL163953.1, AL353651.1, AL354824.1, AL354861.3, AL355303.1, AL360012.1, AL603840.1, AL606519.1, AL807752.2, AL807752.3, ALAS1, ALDH1A2, ALDH3A1, ALDH3B1, ALG10, ALG10B,
ALG13, ALG3, ALKBH3-AS1, ALOX5AP, ALPK1, AMBRA1, ANAPC5, ANK3, ANKEF1, ANKRD1, ANKRD11, ANKRD13D, ANKRD40, ANKRD55-AS1, ANP32B, ANXA1, ANXA11, ANXA2, ANXA2R, AOPEP, AOX1, AP000781.1, AP002478.2, AP003419.3, AP005131.4,
AP005137.2, AP1G1, APBA3, APOLD1, AQP3, ARAP3, AREG, ARFIP1, ARHGAP21, ARHGAP24, ARHGAP26, ARHGEF19, ARID5B, ARL14EPL, ARL5AP3, ARNT, ASB9, ASCC2, ASNSD1, ATAD1, ATF3, ATF6, ATG10, ATP11C, ATP2C1,
ATP5MC2, ATP8B4, ATP9B, ATXN10, ATXN7L1, AURKA, AURKAIP1, AVL9, AXL, B4GAT1, B4GAT1-DT, BAZ2B, BAZ2B-AS1, BBC3, BCL10, BCL6, BCO2, BCOR, BCR, BDKRB1, BDP1, BEST1, BHLHE40, BMERB1, BMF,
BMP1, BMPR1B, BNC2, BNC2-AS1, BOD1L1, BOLA1, BPHL, BRD4, BRF2, BRWD1, BTBD19, BTF3L4, BUD31, BZW2, C11orf68, C11orf86, C1orf174, C1orf21, C1orf226, C1QTNF6, C1RL, C1S, C2orf76, C3, C4BPA,
C4orf33, C4orf46, C4orf51, C8orf74, CADM2, CALCOCO2, CALD1, CALHM5, CALM2, CAMK2G, CAPN2, CAPN8, CAPS, CAPS2, CASK, CASP4, CAV1, CBX4, CCDC159, CCDC171, CCDC18, CCDC192, CCDC57, CCDC83, CCDC88B,
CCDC9B, CCL20, CCN2, CCND3, CCNG2, CD109, CD55, CD59, CD83P1, CDC40, CDC42SE1, CDC7, CDCA2, CDK12, CDK5RAP1, CDK5RAP2, CDKL3, CDKL4, CDRT4, CEACAM19, CEBPA, CEBPA-DT, CEBPB-AS1, CECR2, CELSR1,
CEP112, CEP70, CEP85L, CFAP144P1, CFAP418, CFB, CFD, CFDP1, CFLAR-AS1, CHAC1, CHAF1A, CHCHD5, CHD1, CHD2, CHEK2, CHI3L2, CHILL1, CHN2, CHP1, CIART, CIDEC, CIPC, CISD1, CLASP1, CLCF1,
CLCN4, CLDN2, CLDN6, CLDN7, CLEC4G, CLGN, CLIP1, CLK4, CLN6, CLVS1, CMC4, CNIH3, CNOT12, COL12A1, COL7A1, COLEC11, COQ5, COQ8B, COTL1, COX6CP5, CP, CPD, CPSF1, CRKL, CRYAB,
CRYBG1, CS, CSAD, CSF2RA, CSGALNACT1, CSGALNACT1-AS1, CSNK1D, CSTA, CSTBP1, CSTF1, CTR9, CTSB, CTSC, CTSD, CUEDC1, CUL2, CUL3, CUX1, CXADR, CXCL2, CXCL8, CYB5A, CYGB, CYP24A1, CYP3A43,
CYP4A11, CYP4B1, CYTH1, DAAM1, DAGLB, DAW1, DBI, DCBLD1, DCBLD2, DCDC2, DCUN1D4, DDB2, DDC, DDIAS, DDIT3, DDIT4, DDX10, DDX27, DDX41, DDX47, DDX60L, DENND10, DENND2B, DENND3, DEPDC4,
DHRS12, DHRS9, DIO2, DIXDC1, DLC1, DLEU2, DLG5, DLGAP1, DLGAP1-AS6, DLST, DLX4, DMAP1, DNAH11, DNAH3, DNAJC28, DNASE1L3, DNMT3B, DPH6, DPY19L1, DRAM1, DRAP1, DRC8, DTNA, DTWD1, DUSP1,
DUSP6, DYNLL1P6, DZIP1L, E2F2, E4F1, EBF4, ECE2, ECHDC3, EDEM1, EDN3, EEF1AKMT1, EFNA1, EFNA5, EHD1, EHF, EHMT1, EID1, EIF2AK3, EIF2D, EIF2S3, EIF4A1, EIF4E, EIF5A2, ELANE, ELF1,
ELOVL6, EML2, ENAH, ENKUR, ENO1, ENO3, ENPP3, ENSG00000124224, ENSG00000126861, ENSG00000133961, ENSG00000146147, ENSG00000158747, ENSG00000169084, ENSG00000170919, ENSG00000176510, ENSG00000177337, ENSG00000181222, ENSG00000183514, ENSG00000187534, ENSG00000196295, ENSG00000197099, ENSG00000203497, ENSG00000205754, ENSG00000205794, ENSG00000206828,
ENSG00000214145, ENSG00000214289, ENSG00000215110, ENSG00000215154, ENSG00000215483, ENSG00000217862, ENSG00000218180, ENSG00000224467, ENSG00000224547, ENSG00000224556, ENSG00000224579, ENSG00000225511, ENSG00000225760, ENSG00000225914, ENSG00000226243, ENSG00000226580, ENSG00000227036, ENSG00000227589, ENSG00000227702, ENSG00000227959, ENSG00000228242, ENSG00000228437, ENSG00000228700, ENSG00000228917, ENSG00000229647,
ENSG00000230438, ENSG00000231170, ENSG00000231747, ENSG00000231856, ENSG00000232208, ENSG00000232486, ENSG00000232546, ENSG00000232787, ENSG00000232909, ENSG00000233396, ENSG00000233491, ENSG00000233858, ENSG00000233868, ENSG00000233891, ENSG00000234062, ENSG00000234076, ENSG00000234350, ENSG00000234620, ENSG00000234784, ENSG00000234811, ENSG00000234927, ENSG00000235494, ENSG00000235497, ENSG00000236318, ENSG00000236352,
ENSG00000236591, ENSG00000236751, ENSG00000236936, ENSG00000237352, ENSG00000238156, ENSG00000238266, ENSG00000239332, ENSG00000240875, ENSG00000242770, ENSG00000243280, ENSG00000243961, ENSG00000244167, ENSG00000244301, ENSG00000244619, ENSG00000245322, ENSG00000245750, ENSG00000245958, ENSG00000247844, ENSG00000248050, ENSG00000248538, ENSG00000248740, ENSG00000248925, ENSG00000249352, ENSG00000249740, ENSG00000249763,
ENSG00000249956, ENSG00000249985, ENSG00000250362, ENSG00000250815, ENSG00000251003, ENSG00000251131, ENSG00000251311, ENSG00000251537, ENSG00000251682, ENSG00000251685, ENSG00000252409, ENSG00000253100, ENSG00000253227, ENSG00000253330, ENSG00000253421, ENSG00000253669, ENSG00000253819, ENSG00000254275, ENSG00000254719, ENSG00000254842, ENSG00000255292, ENSG00000255356, ENSG00000255400, ENSG00000255508, ENSG00000255606,
ENSG00000255730, ENSG00000256206, ENSG00000256377, ENSG00000256514, ENSG00000256966, ENSG00000257062, ENSG00000257379, ENSG00000257878, ENSG00000258011, ENSG00000258082, ENSG00000258179, ENSG00000258404, ENSG00000258793, ENSG00000259164, ENSG00000259205, ENSG00000259319, ENSG00000259380, ENSG00000259641, ENSG00000259702, ENSG00000260000, ENSG00000260156, ENSG00000260498, ENSG00000260669, ENSG00000260860, ENSG00000261427,
ENSG00000261759, ENSG00000262001, ENSG00000262097, ENSG00000262708, ENSG00000263648, ENSG00000263809, ENSG00000265428, ENSG00000267174, ENSG00000267446, ENSG00000267598, ENSG00000267737, ENSG00000268133, ENSG00000268858, ENSG00000270632, ENSG00000270954, ENSG00000271980, ENSG00000272273, ENSG00000272894, ENSG00000273129, ENSG00000273269, ENSG00000273272, ENSG00000273345, ENSG00000274150, ENSG00000274430, ENSG00000275827,
ENSG00000276784, ENSG00000276868, ENSG00000277427, ENSG00000277795, ENSG00000277981, ENSG00000278050, ENSG00000278144, ENSG00000278915, ENSG00000278999, ENSG00000279086, ENSG00000279233, ENSG00000279235, ENSG00000279320, ENSG00000279329, ENSG00000279407, ENSG00000279567, ENSG00000279837, ENSG00000279859, ENSG00000280093, ENSG00000280104, ENSG00000280140, ENSG00000280151, ENSG00000280217, ENSG00000280326, ENSG00000280362,
ENSG00000281162, ENSG00000283352, ENSG00000283511, ENSG00000283525, EP400P1, EPB41, EPCIP-AS1, EPHB2, EPHB4, EPS8, ERCC4, ERGIC1, ERI1, ESCO1, ETF1, ETFDH, ETNK2, ETV6, EVL, EXD3, EXOC3L4, EXOSC7, EYS, EZR, EZR-AS1,
F7, FADS1, FADS3, FAM107B, FAM13A, FAM167A, FAM184A, FAM186A, FAM219B, FAM227B, FAM9B, FASTKD5, FBN3, FBXL18, FBXL5, FBXO38, FERMT2, FGA, FGD4, FGF14, FGFR1, FGFR4, FGL1, FHAD1, FHL1,
FHL1P1, FKBP9, FLG-AS1, FLJ42393, FLNB, FLOT1, FMN1, FNDC3A, FOS, FOSL2, FOSL2-AS1, FOXJ3, FOXN2, FOXQ1, FPGS, FRG1CP, FSIP1, FST, FTL, FUT5, GABRB3, GABRE, GALNT10, GALNT18, GALNT9,
GARS1, GAS7, GBE1, GCC2, GCLC, GDF15, GDI1, GDPD1, GFPT2, GLTPD2, GLYATL1, GMCL1, GNA15-DT, GNAL, GNL3L, GON4L, GPAT3, GPD1L, GPRC5A, GREB1, GRIA3, GSDMC, GSN, GTF2F2, GTF2IP12,
GTF3C3, GTPBP2, GUSBP1, GXYLT2, GZF1, H2BC21, H4C3, H4C4, HAL, HAVCR1, HBP1, HBS1L, HCAR2, HCG20, HDAC11, HDAC11-AS1, HDAC5, HDLBP, HECW2-AS1, HERPUD2, HERPUD2-AS1, HES4, HGD, HIPK3, HISLA,
HIVEP1, HIVEP2, HK1, HM13-AS1, HMG20A, HMGCL, HMGN1P33, HMGN4, HMOX1, HNF4A-AS1, HNMT, HNRNPF, HNRNPU, HOOK2, HOXA5, HOXC-AS2, HOXD11, HRH1, HSD11B1, HSD17B11, HSD52, HSPA9, HSPD1, HSPE1, HSPE1-MOB4,
HTR1D, IDH1, IDH1-AS1, IFNAR1, IFNGR1, IFNL3, IFT122, IGF1R, IGF2R, IGFLR1, IGLV3-22, IL1R1, IL1RAP, IL6R, INAVA, INHBE, INTS5, INTU, IQGAP2, IRAG1-AS1, IRAK3, IRF2, IRF2-DT, IRF2BP1, IRS2,
ISG15, ISG20, ISL2, ITGA1, ITGB1, ITGB1-DT, ITGB3BP, ITGB5, ITPRIP, ITPRIPL2, JDP2, JPH2, JPX, JRK, KAT2B, KAT6A, KATNBL1, KCNE1, KCNK1, KDM3A, KDM4A, KDSR, KIAA0232, KIAA0319L, KIAA2012,
KIF17, KIF18A, KIFC3, KLF13, KLF2-DT, KLF5, KLF7, KLHDC4, KLHL24, KLHL4, KLHL6-AS1, KLRK1, KMT2A, KNL1, KPNA7, KRT7, KRT7-AS, KRT8, LAMP1, LBP, LCE3D, LCN2, LDLRAD4, LGALSL, LIMCH1,
LINC-PINT, LINC00112, LINC00160, LINC00240, LINC00466, LINC00473, LINC00479, LINC00620, LINC00680, LINC00706, LINC00941, LINC01093, LINC01126, LINC01134, LINC01275, LINC01366, LINC01433, LINC01485, LINC01513, LINC01549, LINC01619, LINC01730, LINC01736, LINC01767, LINC01775,
LINC01844, LINC01909, LINC01910, LINC01914, LINC01960, LINC02015, LINC02026, LINC02098, LINC02104, LINC02130, LINC02209, LINC02243, LINC02275, LINC02288, LINC02289, LINC02331, LINC02352, LINC02363, LINC02410, LINC02454, LINC02518, LINC02532, LINC02542, LINC02569, LINC02615,
LINC02742, LINC02831, LINC02843, LINC02882, LINC02889, LINC03033, LINC03146, LMO4, LMO7, LMX1B, LMX1B-DT, LOC100128362, LOC100130801, LOC100131496, LOC100419293, LOC100505985, LOC101927259, LOC101927557, LOC101927588, LOC101928893, LOC102723834, LOC105369167, LOC105369908, LOC105370777, LOC105371773,
LOC105372988, LOC105374171, LOC105374971, LOC105375070, LOC105376292, LOC107986178, LOC124900268, LOC124900275, LOC124900291, LOC124900322, LOC124900414, LOC124900473, LOC124901405, LOC124903523, LOC124903567, LOC124904332, LOC124904546, LOC124904686, LOC124904890, LOC127814295, LOC158434, LOC284788, LOC388282, LOC646012, LOLI1,
LONRF1, LONRF3, LPIN2, LRBA, LRIG3, LRMDA, LRRC27, LRRC77P, LRRFIP2, LTBP1, LTBR, LUCAT1, LURAP1L-AS1, LZTFL1, MAFK, MALAT1, MANCR, MAP2K3, MAP3K20, MAP3K8, MAPK15, MAPK3, MARCHF3, MARCHF5, MARCHF7,
MASP1, MBD4, MBD6, MBNL1, MBP, MCCC1, MCCC2, MCF2L2, MCL1, MCTP1, MDH1, MDH2, MDP1, ME2, MECP2, MED20, MED23, MED28, MED28-DT, MEIS1, MEST, METAP1, Metazoa_SRP, METTL15, MFSD6,
MIB1, MID1IP1, MIDEAS, MIDN, MIR100HG, MIR193BHG, MIR3611, MIR3649, MIR3926-2, MIR4273, MIR4276, MIR4289, MIR4435-2, MIR4440, MIR4500HG, MIR4530, MIR4757, MIR4799, MIR5091, MIR5188, MIR5194, MIR545, MIR548H2, MIR548H3, MIR5696,
MIR587, MIR99AHG, MISP3, MITF, MIX23, MKNK2, MLPH, MMP19, MMS19, MNT, MPP1, MPP3, MRC2, MRO, MROH1, MRPL3, MRPL46, MRPL54, MRPS15, MRPS23, MRPS30, MRPS30-DT, MRPS31, MRPS35, MRPS5,
MSANTD3, MSL2, MT1F, MT2A, MTARC1, MTCP1, MTF2, MTHFD1, MTHFD1L, MTHFD2L, MTMR12, MTMR9, MTO1, MUC1, MYBPC1, MYH9, MYO10, MYO18B, N4BP2L2, NAA50P2, NAB2, NACA4P, NAV2-AS3, NCOA7, NCR3LG1,
NDRG1, NDUFA12, NDUFB11, NDUFS4, NEAT1, NECAP2, NEDD4, NEDD4L, NEMP1, NFE2L2, NFIA, NFIA-AS1, NFIB, NFIC, NFKBIA, NFKBIZ, NFX1, NGLY1, NHEJ1, NIBAN1, NIBAN2, NIPAL2, NISCH, NKILA, NME1,
NME1-NME2, NMI, NNMT, NOL11, NPIPB8, NR1H3, NR3C1, NR4A1, NRAD1, NRG1, NRP1, NRP2, NRXN2, NSFL1C, NTN4, NUF2, NXN, OAZ1, OGT, OIP5, OLAH, OPN3, OR10J6P, ORC1, OSBPL1A,
OSMR, OSTCP1, P2RY8, P4HA2, P4HA3, P4HB, PAFAH2, PALMD, PAM16, PARD3, PARP8, PAWRP1, PAXBP1, PCBP1, PCBP1-AS1, PCBP2, PCID2, PDAP1, PDCD1LG2, PDCD6, PDE4D, PDE4D-AS1, PDE7B-AS1, PDGFC, PDHA1P1,
PDK1, PDK4, PDLIM1, PDLIM5, PDLIM7, PDXK, PEAK1, PECR, PER1, PER2, PGAM1, PGC, PHACTR4, PHF20, PHLDB2, PHYHD1, PI3, PIGO, PIGO-AS1, PIGT, PIGU, PIK3C2B, PIK3C3, PITPNM2-AS1, PIWIL2,
PKP4-AS1, PLAC1, PLCE1, PLCXD1, PLD1, PLEKHG2, PLEKHH3, PLEKHM1, PLIN1, PLIN2, PLOD2, PMEPA1, PMM1, PNN, PNP, PNPLA1, PNPLA2, PNRC1, PNRC1-DT, POC1A, POLE4P1, POLG, POLG-DT, POR, PPARG,
PPP1R15B, PRAF2, PRAME, PRCP, PRDM15, PRDM6, PRG4, PRKCH, PRKG2-AS1, PRMT5, PRMT5-DT, PRPF38A, PRR13, PRRC2B, PSAT1, PSMA1, PSME2P3, PSMF1, PSMG3, PTCH1, PTENP1-AS, PTGFR, PTGS2, PTP4A1, PTPN12,
PTPN20, PTPRG, PTPRM, PUSL1, PVT1, PYCR1, QTGAL, RAB31, RAB37, RAB39B, RAB3D, RAB5IF, RABEP2, RABEPK, RACGAP1, RARB, RASGRP2, RASSF9, RBBP5, RBM10, RBM39, RBM45, RBMS3-AS3, RBP4, RCAN1,
RCL1, RCOR3, RDH10-AS1, RDH11, RDH12, RDX, RERGL, RFESD, RFFL, RFX2, RGS20, RGS5, RHCG, RHEB, RHOBTB2, RHOBTB3, RHOT2, RIOK3, RMDN3, RN7SKP192, RN7SL108P, RN7SL198P, RN7SL299P, RN7SL346P, RN7SL570P,
RN7SL836P, RNA5SP146, RNA5SP282, RNA5SP334, RNA5SP44, RNA5SP441, RNF13, RNF145, RNF149, RNF212, RNF32, RNU1-38P, RNU1-39P, RNU11, RNU4-1, RNU4-71P, RNU4-88P, RNU5A-1, RNU5E-6P, RNU6-1013P, RNU6-117P, RNU6-1220P, RNU6-1310P, RNU6-304P, RNU6-316P,
RNU6-323P, RNU6-411P, RNU6-466P, RNU6-800P, RNU7-195P, RNVU1-26, RNVU1-27, RNVU1-6, RNY3P12, ROS1, RPAP1, RPH3AL, RPL24, RPL26, RPL31P43, RPL34, RPL34-DT, RPL34P18, RPL35AP17, RPL4P6, RPL6, RPL7AP4, RPL7P30, RPL9P14, RPS18P1,
RPS27AP6, RPS2P37, RPS6KB1, RPS7, RPSAP65, RRBP1, RSU1, RUSC2, RUVBL1, RXFP1, RXRA, S100A10, S100A12, S100A6, S100A8, S100A9, S100P, S100PBP, SAA1, SACK1A, SAMD4B, SAXO5, SBNO2, SCAT8, SCG5,
SCLT1, SCMH1, SCN8A, SCNN1A, SCUBE2, SEC62, SEH1L, SEL1L3, SEMA4C, SEPTIN2, SEPTIN9, SERPINB8, SERPINE1, SESN2, SET, SETD5, SFTPD, SGK1, SGK3, SGPP1, SH2D5, SH2D6, SH3BP4, SH3GL1, SH3TC1,
SHANK2, SHC4, SHISAL2B, SHKBP1, SHTN1, SIAH1, SKIL, SLC16A1, SLC17A1, SLC17A5, SLC1A5, SLC22A4, SLC23A1, SLC25A28, SLC2A14, SLC2A4RG, SLC2A9-AS1, SLC33A1, SLC35D1, SLC38A1, SLC38A2, SLC38A4-AS1, SLC3A2, SLC44A1, SLC45A4,
SLC51B, SLC60A2, SLC60A2-DT, SLC7A11, SLC7A5P1, SLC7A6, SLC7A7, SLC7A8, SLC9A1, SLC9B1, SLFN12, SLPI, SLTM, SMAD1, SMAD6, SMAD7, SMARCA2, SMARCD2, SMG8, SMIM14, SMIM14-DT, SMIM2-AS1, SMIM20, SMIM36, SMPDL3B,
SNCAIP-AS3, SNHG16, SNORA48, SNORC, SNORD118, SNORD65C, SNX12, SNX16, SNX18, SNX27, SNX8, SOCS3, SOCS3-DT, SORBS3, SP100, SPATS2L, SPIDR, SPIN1, SPPL2A, SPRED2, SPRY4, SPX, SQOR, SRBD1, SRCIN1,
SRGN, SRI, SRPX2, SRRM3, SSBP2, SSR1P2, SSTR5, SSTR5-AS1, ST20, STAT1, STAT3, STAT4, STAT4-AS1, STAT6, STAU1, STAU2-AS1, STC1, STK40, STRA6, STX1A, SUB1, SUMF2, SUMO2, SUPT5H, SUSD1,
SYBU, SYCN, SYNC, SYNCRIP, SYNPO, SYT7, TACR1-AS1, TAF1D, TAGLN2, TBC1D16, TBC1D28, TBL1X, TBPL1, TCEANC, TCF3, TCF4, TCF7L2, TDP2, TEAD1, TENM4-AS1, TET2, TEX12, TEX2, TEX26-AS2, TEX41,
TFE3, TFEB, TFRC, TGFBI, TGFBR1, TGFBR2, TGIF1, TGILR, THADA, THRA, TIGD2, TIMM13, TLR5, TM2D2, TM4SF1, TM4SF1-AS1, TM4SF4, TMBIM1, TMC1, TMED10, TMED2, TMEM143, TMEM14C, TMEM205, TMEM260,
TMEM33, TMEM40, TMEM9, TMEM91, TMSB4X, TNFAIP6, TNFRSF1A, TNIP1, TNPO1, TNS1, TOMM5, TOR1A, TPD52L2, TPK1, TPM4, TPRA1, TPT1, TRAF2, TRAPPC2B, TRAPPC3, TRAPPC5, TRAV13-2, TRAV5, TRIB1, TRIB3,
TRIM29, TRIM31, TRMU, TRPC4AP, TRPM7, TRPM8, TSEN15, TSFM, TSPAN19, TTC7A, TTC7B, TTI2, TUBA1C, TUT1, TXNDC11, TXNDC12, TXNRD1, U8, UBB, UBC, UBE2A, UBE2B, UBOX5, UBR4, UBXN7,
UGT1A7, UGT2A2, UGT2A3, UGT2A3P7, UGT2B10, UGT2B11, UGT2B28, UGT2B7, ULBP1, UPP1, UQCC1, UQCC6, USP3, USP43, USP45, USP54, USP9X, UTP3, UTRN, UTY, VAV3, VIM, VLDLR-AS1, VMP1, VNN3P,
VPS72, VPS9D1, VWA8, VWC2L, WASF1, WASL, WDPCP, WDR7, WIZ, WSB2, WWTR1, XDH, XPO6, XRCC5, YAF2, YAP1, YARS1, Y_RNA, Z82244.2, Z93930.3, ZBTB20, ZBTB38, ZBTB4, ZBTB44, ZBTB44-DT,
ZBTB7A, ZC3H12A, ZC3H12C, ZC3H7A, ZDHHC18, ZDHHC3, ZFAND5, ZFP36L2, ZFR, ZMAT1, ZMIZ1, ZMIZ1-AS1, ZNF14, ZNF200, ZNF217, ZNF221, ZNF263, ZNF276, ZNF280A, ZNF286A, ZNF354B, ZNF391, ZNF414, ZNF420, ZNF529,
ZNF547, ZNF580, ZNF581, ZNF594, ZNF594-DT, ZNF641, ZNF706, ZNF766, ZSWIM2

Factor: HES2 (hes family bHLH transcription factor 2)
